GO term: oxidoreductase activity, acting on a sulfur group of donors
Species: Macaca mulatta
Database: Gene Ontology annotations
Description: Catalysis of an oxidation-reduction (redox) reaction in which a sulfur-containing group acts as a hydrogen or electron donor and reduces a hydrogen or electron acceptor.
Identifier: GO:0016667
Synonyms: oxidoreductase activity, acting on sulphur group of donors
Parent terms: is a oxidoreductase activity
Child terms with annotated genes: disulfide oxidoreductase activity (47); oxidoreductase activity, acting on a sulfur group of donors, NAD(P) as acceptor (9); oxidoreductase activity, acting on a sulfur group of donors, oxygen as acceptor (11); oxidoreductase activity, acting on a sulfur group of donors, disulfide as acceptor (10); oxidoreductase activity, acting on a sulfur group of donors, quinone or similar compound as acceptor (5); sulfiredoxin activity (2)
Aspect: molecular function
Evidence codes: IBA biological aspect of ancestor; IEA electronic annotation

Genes annotated directly (2):
- SRXN1 (sulfiredoxin 1): enables, IEA
- IFI30 (IFI30 lysosomal thiol reductase): enables, IBA

Further genes annotated to more specific terms (60):
A0A1D5RDJ5, CCS, CHCHD4, CLIC1, CLIC3, COA6, COA7, DLD, DNAJC10, EEF1E1, ERO1A, ERO1B, F6UJ19, F7FDU7, F7FG46, F7H9E3, GFER, GLRX, GLRX2, GLRX5, GSR, GSTO1, GSTO2, LOC114675523, MSRA,
MSRB1, MSRB2, MSRB3, NXN, P4HB, PCYOX1, PCYOX1L, PDIA2, PDIA3, PDIA4, PDIA5, PDIA6, PGK1, PRSS55, QSOX1, QSOX2, SELENBP1, SELENOT, SESN2, SQOR, SUMF1, SUOX, TMX1, TMX2, TMX3,
TMX4, TXN, TXN2, TXNDC12, TXNDC17, TXNDC2, TXNL1, TXNRD1, TXNRD2, TXNRD3
